Organism: Homo sapiens
Source: DSigDB
Evidence: ChEMBL activity

Targets (2):
- BAZ2B (bromodomain adjacent to zinc finger domain 2B): Potency 50118.7 nM
- KDM4A (lysine demethylase 4A): Potency 50118.7 nM

Compound: tenoxicam
